rno-miR-3593-5p
Rattus norvegicus, miRDB v6.0

Method: targets predicted by MirTarget, scored from 50 to 100; a score above 80 is most likely real

Predicted targets, score 80 to 90 (30):
- Bsn (bassoon (presynaptic cytomatrix protein))
- Cd2bp2 (Cd2 (cytoplasmic tail) binding protein 2)
- Celf4 (CUGBP, Elav-like family member 4)
- Crabp2 (cellular retinoic acid binding protein 2)
- Crkl (CRK like proto-oncogene, adaptor protein)
- Ctsd (cathepsin D)
- Cx3cl1 (C-X3-C motif chemokine ligand 1)
- Diaph1 (diaphanous-related formin 1)
- Fundc2b (FUN14 domain containing 2B)
- Gga1 (golgi associated, gamma adaptin ear containing, ARF binding protein 1)
- Nags (N-acetylglutamate synthase)
- Nckap5l (NCK-associated protein 5-like)
- Orai2 (ORAI calcium release-activated calcium modulator 2)
- Papolg (poly(A) polymerase gamma)
- Phlda3 (pleckstrin homology-like domain, family A, member 3)
- Pigv (phosphatidylinositol glycan anchor biosynthesis, class V)
- Prkca (protein kinase C, alpha)
- Rnf145 (ring finger protein 145)
- Sdc3 (syndecan 3)
- Sec22a (SEC22 homolog A, vesicle trafficking protein)
- Six2 (SIX homeobox 2)
- Slc27a1 (solute carrier family 27 member 1)
- Slc60a1 (solute carrier family 60 member 1)
- Syk (spleen associated tyrosine kinase)
- Tacc1 (transforming, acidic coiled-coil containing protein 1)
- Tmem178b (transmembrane protein 178B)
- Traf1 (TNF receptor-associated factor 1)
- Tspan11 (tetraspanin 11)
- Ucp2 (uncoupling protein 2)
- Zdhhc18 (zDHHC palmitoyltransferase 18)

Predicted targets, score 90 to 100 (13):
- Galnt14 (polypeptide N-acetylgalactosaminyltransferase 14)
- Hic2 (HIC ZBTB transcriptional repressor 2)
- Jph3 (junctophilin 3)
- Kcnj1 (potassium inwardly-rectifying channel, subfamily J, member 1)
- Ldb2 (LIM domain binding 2)
- Rab4b (RAB4B, member RAS oncogene family)
- Rreb1 (ras responsive element binding protein 1)
- Snx27 (sorting nexin 27)
- Tada2b (transcriptional adaptor 2B)
- Tmem214 (transmembrane protein 214)
- Trmt61a (tRNA methyltransferase 61A)
- Ttc7a (tetratricopeptide repeat domain 7A)
- Wfdc21 (WAP four-disulfide core domain 21)
